Relations of Homo sapiens COX7A2 in curated interaction databases, through Pathway Commons

COX7A2 interacts with ACACA (BioGRID) [PMID 24981860]; ACTB (BioGRID) [PMID 31536960]; AGPAT3 (BioGRID) [PMID 33961781]; AGR2 (BioGRID) [PMID 30575818]; ANTXR1 (BioGRID) [PMID 34285210]; APOO (BioGRID) [PMID 32877691]; ATP5F1B (BioGRID) [PMID 31536960]; ATP5F1C (BioGRID) [PMID 31536960]; ATP5MK (BioGRID) [PMID 31536960]; ATP6V1A (BioGRID) [PMID 31536960]; BCAR1 (BioGRID) [PMID 33001583]; BCKDHA (BioGRID) [PMID 31536960]; C15orf48 (BioGRID) [PMID 27499296]; CD177 (IntAct) [PMID 21193407]; CHCHD10 (BioGRID) [PMID 27499296]; CISD3 (BioGRID) [PMID 27499296]; CNDP1 (IntAct/BioGRID) [PMID 26186194, 28514442]; COA3 (BioGRID) [PMID 31536960]; COQ9 (BioGRID) [PMID 27499296]; CORO1C (BioGRID) [PMID 31536960]; COX15 (IntAct/BioGRID) [PMID 29128334]; COX4I1 (IntAct/BioGRID) [PMID 19688755, 23260140, 29568061, 33961781]; COX5A (IntAct) [PMID 19688755, 23260140]; COX5B (IntAct) [PMID 19688755]; COX6A1 (BioGRID) [PMID 33961781].
COX7A2 interacts with COX6B1 (IntAct/BioGRID) [PMID 19688755, 23260140, 27499296, 28514442, 33961781]; COX6C (IntAct) [PMID 19688755, 23260140]; COX7A2L (BioGRID) [PMID 31536960]; COX7B (IntAct) [PMID 23260140]; COX7B2 (BioGRID) [PMID 33961781]; COX7C (IntAct) [PMID 19688755]; CSTA (BioGRID) [PMID 35831314]; CYC1 (BioGRID) [PMID 31536960]; DNAJC30 (BioGRID) [PMID 33957083]; DNLZ (IntAct/BioGRID) [PMID 28514442, 33961781]; EGLN3 (BioGRID) [PMID 26972000]; ESR1 (IntAct/BioGRID) [PMID 31527615]; EZH2 (BioGRID) [PMID 36517590]; FBXL19 (IntAct/BioGRID) [PMID 24981860]; FFAR1 (BioGRID) [PMID 33961781]; FOXH1 (IntAct/BioGRID) [PMID 25609649]; GOLGA7 (BioGRID) [PMID 33961781]; HADHA (BioGRID) [PMID 31536960]; HADHB (BioGRID) [PMID 31536960]; HDAC6 (BioGRID) [PMID 35676659]; HNF4A (BIND) [PMID 14988562]; HSCB (IntAct/BioGRID) [PMID 28380382]; HSP90B1 (BioGRID) [PMID 31536960]; IMMT (BioGRID) [PMID 31536960]; ITFG1 (BioGRID) [PMID 25437307].
COX7A2 interacts with KIF23 (BioGRID) [PMID 31586073]; KLF16 (IntAct/BioGRID) [PMID 35140242]; MAPT (IntAct) [PMID 35063084]; MEOX2 (BioGRID) [PMID 32296183]; MGST1 (BioGRID) [PMID 31536960]; MT-CO2 (IntAct/BioGRID) [PMID 19688755, 23260140, 31536960]; MT-CO3 (IntAct) [PMID 23260140]; MTMR2 (BioGRID) [PMID 35271311]; MTX1 (BioGRID) [PMID 31536960]; MYL12A (BioGRID) [PMID 31536960]; NDUFA4 (IntAct/BioGRID) [PMID 23260140, 27499296]; NDUFA8 (BioGRID) [PMID 31536960]; NDUFA9 (BioGRID) [PMID 31536960]; NDUFAF7 (IntAct/BioGRID) [PMID 28514442, 33961781]; NDUFB9 (BioGRID) [PMID 31536960]; NDUFS1 (BioGRID) [PMID 31536960]; NDUFS2 (BioGRID) [PMID 31536960]; NDUFS3 (BioGRID) [PMID 27499296, 31536960]; NDUFS5 (BioGRID) [PMID 31536960]; NDUFS7 (BioGRID) [PMID 31536960]; NDUFS8 (BioGRID) [PMID 31536960]; NDUFV1 (BioGRID) [PMID 31536960]; OCIAD1 (BioGRID) [PMID 27499296]; OGDH (BioGRID) [PMID 31536960]; PAF1 (IntAct/BioGRID) [PMID 24981860].
COX7A2 interacts with PDHA1 (BioGRID) [PMID 31536960]; PDHB (BioGRID) [PMID 31536960]; PHB1 (BioGRID) [PMID 31536960]; PHB2 (BioGRID) [PMID 31536960]; PMAIP1 (BioGRID) [PMID 32913203]; PNKD (IntAct) [PMID 23260140]; PRNP (BioGRID) [PMID 36543142]; PSMB10 (BioGRID) [PMID 35271311]; PSMC2 (BioGRID) [PMID 26186194]; PTPMT1 (BioGRID) [PMID 27499296]; RAB5IF (BioGRID) [PMID 31536960]; RAB7A (BioGRID) [PMID 31536960]; RHOA (IntAct/BioGRID) [PMID 31980649]; RIOK2 (BioGRID) [PMID 36736316]; SCCPDH (BioGRID) [PMID 31536960]; SCO1 (IntAct) [PMID 23260140]; SEC61B (BioGRID) [PMID 31536960]; SLC25A12 (BioGRID) [PMID 32877691]; SLC25A13 (IntAct) [PMID 23260140]; SOAT1 (IntAct/BioGRID) [PMID 29128334]; SURF1 (BioGRID) [PMID 32877691]; TCF3 (BioGRID) [PMID 22354994]; TEX101 (IntAct/BioGRID) [PMID 30097533]; TNIP2 (BioGRID) [PMID 27609421]; TOMM22 (BioGRID) [PMID 31536960].
COX7A2 interacts with TOMM5 (BioGRID) [PMID 31536960]; TOP3A (IntAct/BioGRID) [PMID 28514442, 33961781]; UNK (BioGRID) [PMID 25737280]; UPK1A (BioGRID) [PMID 33961781]; UQCRC2 (BioGRID) [PMID 31536960]; UQCRFS1 (BioGRID) [PMID 33961781]; UQCRQ (BioGRID) [PMID 31536960]; USP11 (BioGRID) [PMID 36490346]; VDAC1 (IntAct/BioGRID) [PMID 29128334]; VDAC2 (BioGRID) [PMID 31536960].
COX7A2 is affected by copper cation (IntAct) [PMID 14681455, 30030361, 30030519]; heme (IntAct) [PMID 14681455, 30030361, 30030519].
COX7A2 is in a complex with COX4I1 (IntAct) [PMID 14681455, 30030361, 30030519]; COX5A (IntAct) [PMID 14681455, 30030361, 30030519]; COX5B (IntAct) [PMID 14681455, 30030361, 30030519]; COX6A1 (IntAct) [PMID 14681455, 30030361, 30030519]; COX6B1 (IntAct) [PMID 14681455, 30030361, 30030519]; COX6C (IntAct) [PMID 14681455, 30030361, 30030519]; COX7B (IntAct) [PMID 14681455, 30030361, 30030519]; COX7C (IntAct) [PMID 14681455, 30030361, 30030519]; COX8A (IntAct) [PMID 14681455, 30030361, 30030519]; MT-CO1 (IntAct) [PMID 14681455, 30030361, 30030519]; MT-CO2 (IntAct) [PMID 14681455, 30030361, 30030519]; MT-CO3 (IntAct) [PMID 14681455, 30030361, 30030519]; NDUFA4 (IntAct) [PMID 14681455, 30030361, 30030519].